Organism: Homo sapiens
Source: ChEA3 tissue library, lymphatic
Content: genes co-expressed with the factor in samples of this tissue

Co-expressed genes (300):
IRAK4, INTS6L, ZNF224, OGT, TRAF3IP3, ERMN, CCDC88C, ZNF548, NKTR, RASSF5, CASP8, DENND1C, RABL2B, AKNA, NLRC3, SUPT7L, EMB, GOLGA8B, BTN3A1, NLRP1, STX16, SFI1, PNISR, PTPRC, TRAF1,
NAA16, CREBZF, CLEC2D, TTC14, JAK3, KANSL3, PHF11, ZNF266, ARHGEF1, RSRP1, WIPF1, PDE7A, RBL2, CLK4, TRIM66, EVL, TRERF1, CLK1, CEP85L, CGGBP1, RASA2, FAM78A, BTN3A3, PRPF38B, SF3B1,
IKZF1, NSUN5P1, CDC42SE1, CELF2, DEF6, ADCY7, SLAMF6, ITK, ZNF700, UNC13D, FNBP4, ARHGAP45, FCHSD1, RP11-1094M14.8, ZAP70, RP11-488L18.4, MAU2, CYTH1, ORMDL1, SEPTIN6, SPOCK2, MFSD8, RCOR3, ANO9, TUBGCP6,
SF1, TMC8, DOCK2, ANKRD49, DOCK8, S100PBP, PPIL2, N4BP2L1, DDX5, DGKA, CYLD, ERCC5, NUP210, IKZF5, PPWD1, RP11-686D22.10, GFI1, RNF44, PARVG, SRSF11, AHSA2P, EZH1, ARHGAP30, SUGP2, GLCCI1,
JMJD7-PLA2G4B, EML4, SLC7A6, USP20, KAT2B, NLRC5, SRSF5, PPP2R5C, PSD4, GVINP1, POLG2, MTRF1, MLLT6, FGD3, GIPR, SETDB2, HLA-F, SEPTIN1, RABL2A, TRIM22, ARAP2, EVI2A, TBC1D10C, GOLGA2P5, PLA2G6,
CPSF7, DOCK10, PLCB2, SRSF10, VAMP1, MRE11, DDHD1, ITGAL, DMTF1, DENND2D, RASAL3, KDM2A, STX16-NPEPL1, OFD1, SLFN14, NPIPB5, PCNX2, TATDN2, PRKCQ, AC093162.5, TRAF5, DNAH1, GOLGA8A, CERKL, RNF19A,
PDE3B, ZCCHC8, IL16, CYBC1, ITPRIPL1, IL10RA, ERAP2, ZNF207, TMC6, MSL3, KIF21B, ARHGEF3, CH507-9B2.9, ETS1, ST3GAL5, OSBPL7, ZNF37BP, ENTPD4, BTN2A1, MSL2, ZNF558, RUNX3, MTERF4, BICDL1, DENND4B,
ZSCAN25, LINS1, DIP2A, MADD, ZBP1, ANGEL2, N4BP2L2, CPSF6, ZNF600, AKAP17A, PYHIN1, KCNAB2, WDR91, CARF, DNHD1, IKBKB, HNRNPH1, NDUFAF7, HLA-A, AGAP2, LCP2, CD53, TRIM52, PASK, DDX17,
STK10, SOCS1, ARHGAP4, SEMA4D, SLC9A8, OGA, SYNRG, NAA40, PPP4R3A, RP13-93L13.1, HLA-B, ZMAT1, SNRNP200, PSTPIP1, LCK, ANKRD13D, ZNF767P, PAG1, RASGRP1, CXorf38, PARP8, P2RY8, LPIN1, RNPC3, PCSK7,
CABIN1, SPATA13, DYNLT2, RABGAP1L, ZBTB25, TAP2, ZBTB40, NLGN3, PTPN22, UBAP1L, SEC31B, ZNF317, MAP4K1, RBM39, ATM, UBE4A, CORO1A, PLEKHM1P1, TCAF2, CNOT6L, VPS39, ZFC3H1, HCG4P11, BTAF1, POM121C,
TRIM62, PIK3IP1, ABCA7, SFSWAP, TC2N, SH2D2A, TRABD, ANKRD10, ITGA4, ADPGK, CPT1B, ZBTB11, HEMK1, HLA-C, CCDC66, RBM6, RASA4CP, EXOG, HELB, SAXO6, TRBV23-1, ZNF671, TRAV24, PBXIP1, MAN2B2,
GPR132, CORO7, LTB4R, ABCC10, CCDC39, RBM25, RORA, GCNA, GPR171, TYK2, TTC13, SLC35E2B, WDR33, KLHDC4, GPSM3, TMEM116, LUC7L2, ACSS1, FYN, ARHGAP27, HMGN4, SIDT1, RBM14, FNBP1, ARGLU1

Transcription factor: ZNF655 (zinc finger protein 655)
